maintenance of location
Rattus norvegicus, Gene Ontology annotations

Any process in which a cell, substance or cellular entity, such as a protein complex or organelle, is maintained in a location and prevented from moving elsewhere.

Identifier: GO:0051235
Synonyms: maintenance of localization
Parent terms: is a localization
Child terms with annotated genes: maintenance of protein location (64); maintenance of location in cell (97); maintenance of protein complex location (3)
Aspect: biological process
Evidence codes: ISO sequence orthology

Genes annotated directly (1):
- Mfsd8 (major facilitator superfamily domain containing 8): acts upstream of or within, ISO

Further genes annotated to more specific terms (103):
AABR07005775.1, Adcy6, Akap9, Akt1, Ank3, Apoe, Arhgap21, Arl2, Arl2bp, Aspm, Atp2a1, Bard1, Bbs4, Cav1, Ccdc88a, Cd4, Cdk5, Chrd, Cog7, Dbn1, Epg5, Erlec1, Fam76b, Fkrp, Frey1,
Gja1, Golph3, Gpsm2, Grik5, Grk2, Hdac3, Hk1, Hk2, Hnrnpu, Hspa5, Igsf11, Insig1, Insig2, Kdelr1, Kdelr2, Kdelr3, Lgals5, LOC120102490, LOC134483117, LOC134483124, LOC134483125, LOC134483147, LOC134483148, LOC134483149, LOC134483161,
LOC134483171, LOC134483182, LOC134483184, LOC134483213, LOC134483217, LOC134483230, LOC134483254, LOC134483256, LOC134483257, LOC134483481, LOC134483489, LOC134483490, LOC134483577, LOC134483586, LOC134483598, LOC134483601, Mdfi, Morc3, Mprip, Nr5a1, Os9, Pafah1b1, Park7, Pex5l, Pgr,
Pink1, Pkp2, Pml, Polr2m, Rangap1, Rer1, Rit2, Sirt1, Skp1, Sorl1, Sp100, Spout1, Srgn, Sufu, Sun1, Sun2, Supt7l, Syne1, Tacc3, Taf3, Taf8, Tbccd1, Tmed2, Tmem232, Topors,
Tspo, Txn1, Uvrag
